Organism: Homo sapiens
Source: MSigDB 2026.2.Hs, Human Phenotype Ontology

Members (28):
AICDA, ALG12, ARHGEF1, CBLB, CD247, CD70, CD81, CORO1A, CTPS1, DCLRE1C, IKBKG, IKZF2, IL27RA, ITPR3, MALT1, POLD1, PTCRA, RAG1, RAG2, REL, RIPK1, SEC61A1, SHARPIN, TCF3, TNFRSF9,
TOP2B, TRAF3, ZAP70

Set: HP_DECREASED_SPECIFIC_ANTIBODY_RESPONSE_TO_PROTEIN_VACCINE
Decreased specific antibody response to protein vaccine. A reduced ability to synthesize postvaccination antibodies against proteins in vaccines, as measured by antibody titer determination following vaccination. [PMID:26018535]
Exact source: HP:0410294
